Organism: Danio rerio
Source: FishEnrichr library Phenotype GeneRIF Predicted zscore
Set type: genes predicted for the term from their co-expression with genes already linked to it

Genes (75):
ahctf1, ambra1b, aspm, aurka, bmb, bmi1a, bmp15, brca2, buc, ca15b, caprin2, cdh1, cep290, cep72, cfap298, cfap53, chd7, ctnna1, ctsk, dnmt1, dock1, drc4, dtl, epcam, flii,
foxo4, gnb1a, hmmr, htt, irag2, itgb8, itpr3, jag1a, jmjd6, kdm6ba, kif11, kif17, kmt2a, llgl2, lnx2b, mecp2, mid1ip1l, mycbp2, myh9a, mylipa, myo1ea, ncapd2, npc1, ntn4, numb,
nus1, onecutl, pak4, pitpnaa, plk1, plxnb2a.1, ppp1r12a, psen2, pwp2h, rab11a, rab8a, rock2a, sass6, slc25a25a, slc7a7, smyd2a, sox19b, st14a, stk36, tjp3, tnpo2a, top2a, trpm7, urb2, znf16l

Gene set: Golgi vesicle transport
